monoatomic ion channel complex
Xenopus laevis, Gene Ontology annotations

A protein complex that spans a membrane and forms a water-filled channel across the phospholipid bilayer allowing selective monoatomic ion transport down its electrochemical gradient.

Identifier: GO:0034702
Parent terms: is a transmembrane transporter complex
Child terms with annotated genes: acetylcholine-gated channel complex (1); ionotropic glutamate receptor complex (7); cation channel complex (88); chloride channel complex (6)
Aspect: cellular component
Evidence codes: IEA electronic annotation; ISS sequence or structural similarity

Genes annotated directly (4):
- cacna1c.S (calcium channel, voltage-dependent, L type, alpha 1C subunit S homeolog): part of, IEA
- cacna1s.S (calcium channel, voltage-dependent, L type, alpha 1S subunit S homeolog): part of, IEA
- kcnq1.L (potassium channel, voltage gated KQT-like subfamily Q, member 1 L homeolog): part of, ISS
- lrrc8e.L (leucine rich repeat containing 8 VRAC subunit E L homeolog): part of, ISS

Further genes annotated to more specific terms (99):
- atp5f1c.S (ATP synthase F1 subunit gamma S homeolog)
- scn1b.L (sodium channel, voltage gated, type I beta subunit L homeolog)
- kcnd3.L (potassium channel, voltage gated Shal related subfamily D, member 3 L homeolog)
- scn5a.S (sodium channel, voltage gated, type V alpha subunit S homeolog)
- kcnd3.S (potassium channel, voltage gated Shal related subfamily D, member 3 S homeolog)
- kcng2.S (potassium channel, voltage gated modifier subfamily G, member 2 S homeolog)
- cacng4.L (calcium channel, voltage-dependent, gamma subunit 4 L homeolog)
- kcnf1.S (potassium channel, voltage gated modifier subfamily F, member 1 S homeolog)
- scn3b.L (sodium channel, voltage gated, type III beta subunit L homeolog)
- cacna1i.L (calcium channel, voltage-dependent, T type, alpha 1I subunit L homeolog)
- scn3b.S (sodium channel, voltage gated, type III beta subunit S homeolog)
- cacnb3.L (calcium channel, voltage-dependent, beta 3 subunit L homeolog)
- grin2b.L (glutamate receptor, ionotropic, N-methyl D-aspartate 2B L homeolog)
- micu1.S (mitochondrial calcium uptake 1 S homeolog)
- cacna1b.S (calcium channel, voltage-dependent, N type, alpha 1B subunit S homeolog)
- chrnb1.L (cholinergic receptor, nicotinic beta 1 L homeolog)
- kcng3.S (potassium channel, voltage gated modifier subfamily G, member 3 S homeolog)
- scn1b.S (sodium channel, voltage gated, type I beta subunit S homeolog)
- fkbp1a.L (FKBP prolyl isomerase 1A L homeolog)
- kcnd1.S (potassium channel, voltage gated Shal related subfamily D, member 1 S homeolog)
- scn5a.L (sodium channel, voltage gated, type V alpha subunit L homeolog)
- ttyh1.L (tweety family member 1 L homeolog)
- cftr.S (cystic fibrosis transmembrane conductance regulator S homeolog)
- cacnb3.S (calcium channel, voltage-dependent, beta 3 subunit S homeolog)
- kcnq2.L (potassium channel, voltage gated KQT-like subfamily Q, member 2 L homeolog)
- grin2b.S
- kcng4.L (potassium channel, voltage gated modifier subfamily G, member 4 L homeolog)
- cacnb2.S (calcium channel, voltage-dependent, beta 2 subunit S homeolog)
- atp5f1a.S (ATP synthase F1 subunit alpha S homeolog)
- kcnb1.S (potassium channel, voltage gated Shab related subfamily B, member 1 S homeolog)
- cacnb2.L (calcium channel, voltage-dependent, beta 2 subunit L homeolog)
- atp5pd.L (ATP synthase peripheral stalk subunit d L homeolog)
- grin1.S (glutamate ionotropic receptor NMDA type subunit 1 S homeolog)
- smdt1.L (single-pass membrane protein with aspartate-rich tail 1 L homeolog)
- kcnc1.S (potassium channel, voltage gated Shaw related subfamily C, member 1 S homeolog)
- grin2c.L (glutamate receptor, ionotropic, N-methyl D-aspartate 2C L homeolog)
- kcng3.L (potassium channel, voltage gated modifier subfamily G, member 3 L homeolog)
- kcns1.L (potassium voltage-gated channel, modifier subfamily S, member 1 L homeolog)
- kcnq1.S (potassium channel, voltage gated KQT-like subfamily Q, member 1 S homeolog)
- kcnf1.L (potassium channel, voltage gated modifier subfamily F, member 1 L homeolog)
- scnn1a.S (sodium channel, non voltage gated 1 alpha subunit S homeolog)
- kcnv1.L (potassium channel, voltage gated modifier subfamily V, member 1 L homeolog)
- kcnc2.S (potassium channel, voltage gated Shaw related subfamily C, member 2 S homeolog)
- kcna3.S (potassium channel, voltage gated shaker related subfamily A, member 3 S homeolog)
- grin2a.L (glutamate receptor, ionotropic, N-methyl D-aspartate 2A L homeolog)
- kcng2.L (potassium channel, voltage gated modifier subfamily G, member 2 L homeolog)
- atp5po.L (ATP synthase peripheral stalk subunit OSCP L homeolog)
- atp5f1b.S (ATP synthase F1 subunit beta S homeolog)
- atp5mc2.L (ATP synthase membrane subunit c locus 2 L homeolog)
- cftr.L (cystic fibrosis transmembrane conductance regulator L homeolog)
- grin2a.S (glutamate receptor, ionotropic, N-methyl D-aspartate 2A S homeolog)
- kcna7.S (potassium channel, voltage gated shaker related subfamily A, member 7 S homeolog)
- atp5f1a.L (ATP synthase F1 subunit alpha L homeolog)
- kcna3.L (potassium channel, voltage gated shaker related subfamily A, member 3 L homeolog)
- atp5f1b.L (ATP synthase F1 subunit beta L homeolog)
- kcna4.S (potassium voltage-gated channel subfamily A member 4 S homeolog)
- kcna1.S (potassium channel, voltage gated shaker related subfamily A, member 1 S homeolog)
- scnn1g.L (sodium channel, non voltage gated 1 gamma subunit L homeolog)
- cacnb1.L (calcium channel, voltage-dependent, beta 1 subunit L homeolog)
- ttyh1.S (tweety family member 1 S homeolog)
- atp5pd.S (ATP synthase peripheral stalk subunit d S homeolog)
- kcna7.L (potassium channel, voltage gated shaker related subfamily A, member 7 L homeolog)
- cacng1.S (calcium channel, voltage-dependent, gamma subunit 1 S homeolog)
- atp5po.S (ATP synthase peripheral stalk subunit OSCP S homeolog)
- atp5f1d.L (ATP synthase F1 subunit delta L homeolog)
- smdt1.S (single-pass membrane protein with aspartate-rich tail 1 S homeolog)
- cacnb4.S (calcium channel, voltage-dependent, beta 4 subunit S homeolog)
- scnn1g.S (sodium channel, non voltage gated 1 gamma subunit S homeolog)
- kcna5.L (potassium channel, voltage gated shaker related subfamily A, member 5 L homeolog)
- atp5mg.L (ATP synthase membrane subunit g L homeolog)
- kcna6.L (potassium channel, voltage gated shaker related subfamily A, member 6 L homeolog)
- kcna10.L (potassium channel, voltage gated shaker related subfamily A, member 10 L homeolog)
- kcng4.S (potassium channel, voltage gated modifier subfamily G, member 4 S homeolog)
- atp5f1c.L (ATP synthase F1 subunit gamma L homeolog)
- cacng4.S (calcium channel, voltage-dependent, gamma subunit 4 S homeolog)
- atp5mc2.S (ATP synthase membrane subunit c locus 2 S homeolog)
- atp5mc3.S (ATP synthase membrane subunit c locus 3 S homeolog)
- kcna10.S (potassium channel, voltage gated shaker related subfamily A, member 10 S homeolog)
- scnn1b.L (sodium channel, non voltage gated 1 beta subunit L homeolog)
- atp5mc3.L (ATP synthase membrane subunit c locus 3 L homeolog)
- atp5pf.L (ATP synthase peripheral stalk subunit F6 L homeolog)
- ttyh3.S (tweety family member 3 S homeolog)
- kcnc3.L (potassium channel, voltage gated Shaw related subfamily C, member 3 L homeolog)
- scn1a.S (sodium channel, voltage gated, type I alpha subunit S homeolog)
- kcna2.L (potassium channel, voltage gated shaker related subfamily A, member 2 L homeolog)
- ttyh3.L (tweety family member 3 L homeolog)
- kcnb2.S (potassium channel, voltage gated Shab related subfamily B, member 2 S homeolog)
- atp5pf.S (ATP synthase peripheral stalk subunit F6 S homeolog)
- cacng1.L (calcium channel, voltage-dependent, gamma subunit 1 L homeolog)
- kcna6.S (potassium channel, voltage gated shaker related subfamily A, member 6 S homeolog)
- kcna2.S (potassium channel, voltage gated shaker related subfamily A, member 2 S homeolog)
- atp5f1d.S (ATP synthase F1 subunit delta S homeolog)
- kcnv2.L (potassium channel, voltage gated modifier subfamily V, member 2 L homeolog)
- cacnb4.L (calcium channel, voltage-dependent, beta 4 subunit L homeolog)
- grin1.L (glutamate ionotropic receptor NMDA type subunit 1 L homeolog)
- kcna1.L (potassium channel, voltage gated shaker related subfamily A, member 1 L homeolog)
- scnn1a.L (sodium channel, non voltage gated 1 alpha subunit L homeolog)
- kcns3.S (potassium voltage-gated channel, modifier subfamily S, member 3 S homeolog)
- cacnb1.S (calcium channel, voltage-dependent, beta 1 subunit S homeolog)
